GO term: phagocytic vesicle
Species: Drosophila melanogaster
Database: Gene Ontology annotations
Description: A membrane-bounded intracellular vesicle that arises from the ingestion of particulate material by phagocytosis.
Identifier: GO:0045335
Synonyms: phagosome
Parent terms: is a endocytic vesicle
Child terms with annotated genes: phagocytic vesicle membrane (8); phagolysosome (1)
Aspect: cellular component
Evidence codes: IBA biological aspect of ancestor; IDA direct assay; IEA electronic annotation

Genes annotated directly (6):
- drpr (draper): located in, IEA
- dsb (debris buster): located in, IDA PMID:24412417
- Rab14 (Rab14): is active in, IBA | located in, IEA
- Rab7 (Rab7): is active in, IDA PMID:37248218; IBA
- Rab9 (Rab9): is active in, IBA
- Rubicon (rubicon): is active in, IDA PMID:37248218

Further genes annotated to more specific terms (8):
- CG6707 (uncharacterized protein)
- CG8046 (uncharacterized protein)
- ClC-b (Chloride channel-b)
- Ocrl (Oculocerebrorenal syndrome of Lowe)
- Rab19 (Rab19)
- Rab23 (Rab23)
- Vamp7 (Vesicle-associated membrane protein 7)
- yin (yin)
